GO term: positive regulation of cholesterol biosynthetic process
Species: Bos taurus
Database: Gene Ontology annotations
Description: Any process that activates or increases the frequency, rate or extent of the chemical reactions and pathways resulting in the formation of cholesterol.
Identifier: GO:0045542
Synonyms: positive regulation of cholesterol anabolism; positive regulation of cholesterol biosynthesis; positive regulation of cholesterol formation; positive regulation of cholesterol synthesis; up regulation of cholesterol biosynthetic process; up-regulation of cholesterol biosynthetic process
Parent terms: is a regulation of cholesterol biosynthetic process; is a positive regulation of cholesterol metabolic process; is a positive regulation of sterol biosynthetic process; is a positive regulation of alcohol biosynthetic process
Regulates: positively regulates cholesterol biosynthetic process
Aspect: biological process
Evidence codes: IBA biological aspect of ancestor; IDA direct assay; IEA electronic annotation; ISS sequence or structural similarity

Genes annotated directly (3):
- FGF1 (fibroblast growth factor 1): involved in, ISS; IEA
- GH1 (growth hormone 1): involved in, IDA (occurs in mammary gland; happens during lactation) PMID:2731415
- SCAP (SREBF chaperone): involved in, IBA; IEA

Genes annotated directly: involved in, IEA (6):
- GNAI1 (G protein subunit alpha i1)
- MBTPS2 (membrane bound transcription factor peptidase, site 2)
- PAQR3 (progestin and adipoQ receptor family member 3)
- PRKACA (protein kinase cAMP-activated catalytic subunit alpha)
- SREBF1 (sterol regulatory element binding transcription factor 1)
- SREBF2 (sterol regulatory element binding transcription factor 2)
